Organism: Homo sapiens
Source: Harmonizome dataset HMDB Metabolites of Enzymes
Set type: metabolite
Association: protein-metabolite associations by manual literature curation
Measurement: association by literature curation

Genes (80):
ATP9A, PIGV, PLCH2, PIGO, ATP10D, PIK3C3, PIGQ, PLCZ1, PIGM, PITPNM2, ACAP1, INPPL1, ATP11B, PLCXD2, PIP4P2, PTDSS1, PTEN, INPP5D, PLSCR4, PIGH, PLSCR1, PISD, ATP11C, PIGG, PTDSS2,
PIGX, PLA1A, PLEKHA8, ASAP1, PLCXD1, PLTP, PLCG2, PIK3CA, PLCH1, PIGN, PLCE1, PIGU, ATP8A2, PLSCR3, PIGZ, PLSCR2, PIGF, ATP8A1, TPTE2, PLSCR5, PITPNA, PLCXD3, ATP8B2, PIGL, ATP10B,
PREX1, PLCB1, ATP8B1, PIK3CD, PITPNM1, ATP8B4, PITPNC1, ATP11A, CAVIN2, PLCD1, PIGT, PLCG1, PLCD4, ATP8B3, PLCB2, PIGY, PIGB, ATP10A, PITPNB, PLCD3, PIP4P1, PITPNM3, PIGA, PLCB3, PIGW,
PLCB4, PIK3CB, PIGC, PIGS, PIK3CG

Gene set: PIP(18:1(9Z)/18:1(11Z))
Link: http://www.hmdb.ca/metabolites/HMDB09973
